# positive regulation of inhibitory postsynaptic potential (GO:0097151)

Organism: Mus musculus
Source: miEAA, GO Annotations indirect mature

microRNAs (12):
- mmu-miR-1192
- mmu-miR-136-5p
- mmu-miR-149-5p
- mmu-miR-30e-5p
- mmu-miR-324-3p
- mmu-miR-466d-5p
- mmu-miR-466i-5p
- mmu-miR-466k
- mmu-miR-466l-5p
- mmu-miR-466n-5p
- mmu-miR-495-3p
- mmu-miR-7b-5p
